Transcription factor: GATAD2A (GATA zinc finger domain containing 2A) (part 3 of 4)
Species: Homo sapiens
Database: TFLink, small- and large-scale evidence

Targets, continued:
MRPL58, MRPL9, MRPS10, MRPS11, MRPS12, MRPS14, MRPS15, MRPS16, MRPS17, MRPS18A, MRPS18B, MRPS18C, MRPS2, MRPS21, MRPS22, MRPS23, MRPS24, MRPS25, MRPS27, MRPS28, MRPS30, MRPS31, MRPS33, MRPS34, MRPS35,
MRPS5, MRPS6, MRPS7, MRRF, MRS2, MRTFA, MRTFB, MRTO4, MS4A1, MS4A15, MSANTD2, MSANTD3, MSANTD4, MSH2, MSH3, MSH5, MSH6, MSI1, MSI2, MSL1, MSL2, MSL3, MSLN, MSMO1, MSMP,
MSN, MSRA, MSRB1, MSRB2, MSRB3, MST1, MST1R, MSTO1, MSX1, MT-ATP6, MT-CO1, MT-CO2, MT-CO3, MT-CYB, MT-ND1, MT-ND2, MT-ND3, MT-ND4, MT-ND4L, MT-ND6, MT1E, MT1F, MT1G, MT1X, MT2A,
MT3, MTA1, MTA2, MTA3, MTAP, MTARC1, MTARC2, MTBP, MTCH1, MTCH2, MTCL1, MTCL2, MTCP1, MTDH, MTERF1, MTERF2, MTERF3, MTERF4, MTF1, MTF2, MTFMT, MTFP1, MTFR1, MTFR1L, MTFR2,
MTG1, MTG2, MTHFD1, MTHFD1L, MTHFD2, MTHFD2L, MTHFR, MTHFS, MTHFSD, MTIF2, MTIF3, MTLN, MTM1, MTMR10, MTMR11, MTMR12, MTMR14, MTMR2, MTMR3, MTMR4, MTMR6, MTMR7, MTMR9, MTNAP1, MTNR1A,
MTO1, MTOR, MTPAP, MTPN, MTR, MTRES1, MTREX, MTRF1, MTRF1L, MTRFR, MTRR, MTSS1, MTSS2, MTTP, MTURN, MTUS1, MTX1, MTX2, MTX3, MUC1, MUC12, MUC13, MUC15, MUC19, MUC3A,
MUC5B, MUL1, MUS81, MUSK, MUTYH, MVB12A, MVB12B, MVD, MVK, MVP, MX1, MX2, MXD1, MXD3, MXD4, MXI1, MXRA7, MXRA8, MYADM, MYADML2, MYBBP1A, MYBL1, MYBL2, MYBPC1, MYC,
MYCBP, MYCBP2, MYCBPAP, MYCL, MYCN, MYD88, MYDGF, MYEF2, MYEOV, MYG1, MYH10, MYH11, MYH14, MYH7, MYH7B, MYH9, MYL11, MYL12A, MYL12B, MYL3, MYL5, MYL6, MYL6B, MYL9, MYLIP,
MYLK, MYLK2, MYMK, MYNN, MYO10, MYO15A, MYO15B, MYO18A, MYO18B, MYO19, MYO1B, MYO1C, MYO1D, MYO1E, MYO1F, MYO1G, MYO5A, MYO5B, MYO5C, MYO6, MYO7A, MYO9A, MYO9B, MYOF, MYOM1,
MYOM2, MYOM3, MYORG, MYOZ1, MYPN, MYPOP, MYRF, MYRFL, MYSM1, MYZAP, MZF1, MZT1, MZT2A, MZT2B, N4BP1, N4BP2, N4BP2L1, N4BP2L2, N4BP3, NAA10, NAA15, NAA16, NAA20, NAA25, NAA30,
NAA35, NAA38, NAA40, NAA50, NAA60, NAA80, NAAA, NAALADL2, NAB1, NAB2, NABP1, NABP2, NACA, NACC1, NACC2, NADK, NADK2, NADSYN1, NAE1, NAF1, NAGA, NAGK, NAGLU, NAGPA, NAGS,
NAIF1, NALCN, NALF2, NAMPT, NANOGP8, NANOS1, NANOS2, NANOS3, NANP, NANS, NAP1L1, NAP1L4, NAPA, NAPB, NAPEPLD, NAPG, NARF, NARS1, NARS2, NASP, NAT1, NAT10, NAT14, NAT16, NAT8,
NAT9, NATD1, NAV1, NAV2, NAV3, NAXD, NAXE, NBAS, NBEA, NBEAL1, NBEAL2, NBL1, NBN, NBPF1, NBPF11, NBPF12, NBPF14, NBPF15, NBPF19, NBPF26, NBPF3, NBPF9, NBR1, NCALD, NCAM1,
NCAM2, NCAN, NCAPD2, NCAPD3, NCAPG, NCAPG2, NCAPH, NCAPH2, NCBP1, NCBP2, NCBP2AS2, NCBP2L, NCBP3, NCDN, NCEH1, NCF2, NCF4, NCK1, NCK2, NCKAP1, NCKAP5, NCKAP5L, NCKIPSD, NCLN, NCMAP,
NCOA1, NCOA2, NCOA3, NCOA4, NCOA5, NCOA6, NCOA7, NCOR1, NCOR2, NCR2, NCR3LG1, NCS1, NCSTN, NDC1, NDC80, NDE1, NDEL1, NDFIP1, NDFIP2, NDNF, NDOR1, NDRG1, NDRG2, NDRG3, NDRG4,
NDST1, NDST2, NDST3, NDUFA10, NDUFA11, NDUFA12, NDUFA13, NDUFA2, NDUFA3, NDUFA5, NDUFA6, NDUFA7, NDUFA9, NDUFAB1, NDUFAF1, NDUFAF2, NDUFAF3, NDUFAF4, NDUFAF5, NDUFAF6, NDUFAF7, NDUFAF8, NDUFB1, NDUFB10, NDUFB2,
NDUFB3, NDUFB4, NDUFB5, NDUFB6, NDUFB7, NDUFB8, NDUFB9, NDUFC1, NDUFC2, NDUFC2-KCTD14, NDUFS1, NDUFS2, NDUFS3, NDUFS4, NDUFS6, NDUFS7, NDUFS8, NDUFV1, NDUFV2, NDUFV3, NEBL, NECAB1, NECAB2, NECAB3, NECAP1,
NECAP2, NECTIN1, NECTIN2, NECTIN3, NECTIN4, NEDD1, NEDD4, NEDD4L, NEDD8, NEDD8-MDP1, NEDD9, NEFL, NEGR1, NEIL1, NEIL2, NEIL3, NEK1, NEK10, NEK11, NEK2, NEK3, NEK4, NEK5, NEK6, NEK7,
NEK8, NEK9, NELFA, NELFB, NELFCD, NELFE, NELL2, NEMF, NEMP1, NEMP2, NENF, NEO1, NES, NET1, NETO2, NEU1, NEU3, NEU4, NEURL1, NEURL1B, NEURL2, NEURL3, NEURL4, NEUROD4, NEUROG1,
NEUROG2, NEXN, NF1, NF2, NFASC, NFAT5, NFATC1, NFATC2, NFATC2IP, NFATC3, NFATC4, NFE2L1, NFE2L2, NFE2L3, NFIA, NFIB, NFIC, NFIL3, NFIX, NFKB1, NFKB2, NFKBIA, NFKBIB, NFKBID, NFKBIE,
NFKBIL1, NFKBIZ, NFRKB, NFS1, NFU1, NFX1, NFXL1, NFYA, NFYB, NFYC, NGDN, NGEF, NGFR, NGLY1, NGRN, NHEJ1, NHERF1, NHERF2, NHLRC1, NHLRC2, NHLRC3, NHLRC4, NHP2, NHS, NHSL1,
NHSL2, NHSL3, NIBAN1, NIBAN2, NIBAN3, NICN1, NICOL1, NID1, NID2, NIF3L1, NIFK, NIM1K, NIN, NINJ1, NINJ2, NINL, NIP7, NIPA1, NIPA2, NIPAL1, NIPAL2, NIPAL3, NIPBL, NIPSNAP2, NIPSNAP3A,
NIPSNAP3B, NISCH, NIT1, NIT2, NKAIN1, NKAIN2, NKAIN4, NKAP, NKAPD1, NKD1, NKD2, NKIRAS1, NKIRAS2, NKRF, NKTR, NKX1-2, NKX2-1, NKX2-4, NKX3-2, NKX6-1, NKX6-3, NLE1, NLGN1, NLGN2, NLGN4Y,
NLN, NLRC4, NLRC5, NLRP1, NLRP12, NLRP3, NLRX1, NMB, NMBR, NMD3, NME1, NME2, NME4, NME5, NME6, NME7, NME9, NMI, NMNAT1, NMRAL1, NMRK1, NMT1, NMT2, NMU, NMUR1,
NNAT, NNMT, NNT, NOAZFP, NOB1, NOC2L, NOC3L, NOC4L, NOCT, NOD1, NODAL, NOG, NOL10, NOL11, NOL12, NOL3, NOL4, NOL4L, NOL7, NOL8, NOL9, NOLC1, NOM1, NOMO1, NOMO3,
NONO, NOP10, NOP14, NOP16, NOP2, NOP53, NOP56, NOP58, NOP9, NOPCHAP1, NOS1AP, NOS2, NOS3, NOSIP, NOTCH1, NOTCH2, NOTCH2NLA, NOTCH3, NOTCH4, NOTUM, NOVA1, NOVA2, NOX4, NOX5, NOXA1,
NOXO1, NPAS1, NPAS2, NPAS3, NPAT, NPB, NPC1, NPC1L1, NPC2, NPDC1, NPEPL1, NPEPPS, NPHP1, NPHP3, NPHP4, NPHS1, NPIPB11, NPIPB2, NPIPB8, NPL, NPLOC4, NPM1, NPM2, NPM3, NPNT,
NPPB, NPPC, NPR1, NPR3, NPRL2, NPRL3, NPTN, NPTX1, NPTX2, NPTXR, NPW, NQO1, NQO2, NR0B1, NR0B2, NR1D1, NR1D2, NR1H2, NR1H3, NR1H4, NR1I3, NR2C1, NR2C2, NR2C2AP, NR2F1,
NR2F2, NR2F6, NR3C1, NR3C2, NR4A1, NR4A2, NR4A3, NR5A2, NR6A1, NRARP, NRAS, NRBF2, NRBP1, NRBP2, NRCAM, NRDC, NRDE2, NREP, NRF1, NRG1, NRG2, NRG4, NRIP1, NRIP3, NRL,
NRM, NRN1, NRN1L, NRP1, NRP2, NRROS, NRSN2, NRTN, NRXN1, NRXN2, NRXN3, NSA2, NSD1, NSD2, NSD3, NSDHL, NSFL1C, NSG2, NSL1, NSMAF, NSMCE1, NSMCE2, NSMCE3, NSMCE4A, NSMF,
NSRP1, NSUN2, NSUN3, NSUN4, NSUN5, NSUN6, NSUN7, NT5C, NT5C2, NT5C3A, NT5C3B, NT5DC1, NT5DC2, NT5DC3, NT5DC4, NT5E, NT5M, NTAN1, NTAQ1, NTF3, NTF4, NTHL1, NTM, NTMT1, NTN1,
NTN4, NTNG1, NTNG2, NTPCR, NTRK1, NTRK2, NTRK3, NTSR1, NUAK1, NUAK2, NUB1, NUBP1, NUBP2, NUBPL, NUCB1, NUCB2, NUCKS1, NUCLEOLIN, NUDC, NUDCD1, NUDCD2, NUDCD3, NUDT1, NUDT12, NUDT13,
NUDT14, NUDT15, NUDT16, NUDT16L1, NUDT17, NUDT18, NUDT19, NUDT2, NUDT21, NUDT3, NUDT4, NUDT4B, NUDT5, NUDT6, NUDT7, NUDT8, NUDT9, NUF2, NUFIP1, NUFIP2, NUMA1, NUMB, NUMBL, NUP107, NUP133,
NUP153, NUP155, NUP160, NUP188, NUP205, NUP210, NUP210L, NUP214, NUP35, NUP37, NUP42, NUP43, NUP50, NUP54, NUP58, NUP62, NUP85, NUP88, NUP93, NUP98, NUPR1, NUS1, NUSAP1, NUTF2, NUTM1,
NVL, NWD1, NXF1, NXN, NXNL2, NXPE1, NXPE3, NXPH1, NXPH3, NXPH4, NXT1, NXT2, NYAP1, NYAP2, NYNRIN, OAF, OARD1, OAS1, OAS3, OASL, OAT, OAZ1, OAZ2, OAZ3, OBI1,
OBP2A, OBP2B, OBSCN, OBSCN-AS1, OBSL1, OCC1, OCEL1, OCIAD1, OCIAD2, OCLN, OCRL, ODAD1, ODAD2, ODAD3, ODAD4, ODAM, ODAPH, ODC1, ODF2, ODF2L, ODR4, OFCC1, OFD1, OGA, OGDH,
OGDHL, OGFOD1, OGFOD2, OGFOD3, OGFR, OGFRL1, OGG1, OGT, OIP5, OLA1, OLAH, OLFM1, OLFM2, OLFM3, OLFML2A, OLFML2B, OLIG1, OLR1, OMA1, OMD, OMG, ONECUT1, ONECUT2, OOEP, OPA1,
OPA3, OPHN1, OPLAH, OPN3, OPRD1, OPRK1, OPRL1, OPRM1, OPTN, OR10C1, OR10J3, OR11L1, OR1C1, OR2A14, OR2A25, OR2F1, OR2F2, OR2G3, OR2S2, OR2T8, OR4B1, OR4C15, OR4K2, OR52B4, OR52E4,
OR5AC2, OR5K4, OR8K1, ORAI1, ORAI2, ORAI3, ORC1, ORC2, ORC3, ORC4, ORC5, ORC6, ORM1, ORM2, ORMDL1, ORMDL2, ORMDL3, OS9, OSBP2, OSBPL10, OSBPL11, OSBPL1A, OSBPL2, OSBPL3, OSBPL5,
OSBPL6, OSBPL7, OSBPL8, OSBPL9, OSCAR, OSCP1, OSER1, OSGEP, OSGEPL1, OSGIN1, OSGIN2, OSM, OSMR, OSR1, OSR2, OST4, OSTC, OSTF1, OSTM1, OTOA, OTOF, OTOGL, OTOL1, OTOP2, OTUB1,
OTUB2, OTUD1, OTUD3, OTUD4, OTUD6B, OTUD7A, OTUD7B, OTULIN, OTULINL, OTX1, OVCA2, OVGP1, OVOL1, OVOL2, OXA1L, OXCT1, OXER1, OXLD1, OXNAD1, OXR1, OXSM, OXSR1, OXTR, P2RX4, P2RX5,
P2RX6, P2RX7, P2RY2, P2RY6, P2RY8, P3H1, P3H2, P3H4, P4HA1, P4HA2, P4HA3, P4HB, PA2G4, PAAF1, PAAT, PABIR1, PABIR2, PABPC1, PABPC1L, PABPC4, PABPC4L, PABPN1, PACC1, PACRG, PACRGL,
PACS1, PACS2, PACSIN1, PACSIN2, PACSIN3, PADI1, PADI4, PAEP, PAF1, PAFAH1B1, PAFAH1B2, PAFAH1B3, PAFAH2, PAG1, PAGR1, PAH, PAICS, PAIP1, PAIP2, PAK1, PAK1IP1, PAK2, PAK4, PAK5, PAK6,
PALB2, PALD1, PALLD, PALM, PALM2AKAP2, PALM3, PALMD, PALS1, PALS2, PAM, PAM16, PAMR1, PAN2, PAN3, PANK1, PANK2, PANK3, PANK4, PANO1, PANX1, PANX2, PAOX, PAPLN, PAPOLA, PAPOLG,
PAPPA, PAPSS1, PAQR3, PAQR4, PAQR6, PAQR7, PAQR8, PAQR9, PARD3, PARD3B, PARD6A, PARD6B, PARD6G, PARG, PARK7, PARL, PARM1, PARN, PARP1, PARP10, PARP12, PARP14, PARP16, PARP2, PARP3,
PARP4, PARP6, PARP8, PARP9, PARPBP, PARS2, PARVB, PASK, PATJ, PATL1, PATL2, PATZ1, PAWR, PAX2, PAX6, PAX7, PAX8, PAX9, PAXBP1, PAXIP1, PAXX, PBDC1, PBK, PBLD, PBOV1,
PBRM1, PBX1, PBX2, PBX3, PBX4, PBXIP1, PC, PCBD1, PCBD2, PCBP2, PCBP3, PCBP4, PCCA, PCCB, PCDH1, PCDH12, PCDH15, PCDH18, PCDH7, PCDH9, PCDHAC1, PCDHB11, PCDHB13, PCDHB15, PCDHB2,
PCDHB3, PCDHB4, PCDHB6, PCDHB7, PCDHB8, PCDHB9, PCDHGA3, PCDHGB1, PCDHGB3, PCDHGB4, PCDHGB7, PCED1A, PCED1B, PCF11, PCGF1, PCGF2, PCGF3, PCGF5, PCGF6, PCID2, PCIF1, PCK1, PCK2, PCLAF, PCLO,
PCM1, PCMT1, PCMTD1, PCMTD2, PCNA, PCNP, PCNT, PCNX1, PCNX2, PCNX3, PCNX4, PCOLCE, PCOLCE2, PCP4, PCSK1, PCSK1N, PCSK4, PCSK5, PCSK6, PCSK7, PCTP, PCYOX1, PCYOX1L, PCYT1A, PCYT1B,
PCYT2, PDAP1, PDCD1, PDCD10, PDCD11, PDCD1LG2, PDCD2, PDCD2L, PDCD4, PDCD5, PDCD6, PDCD6IP, PDCD7, PDCL, PDCL3, PDE10A, PDE11A, PDE12, PDE1B, PDE1C, PDE2A, PDE3A, PDE3B, PDE4A, PDE4B,
PDE4C, PDE4D, PDE4DIP, PDE5A, PDE6D, PDE7A, PDE7B, PDE8A, PDE9A, PDF, PDGFA, PDGFB, PDGFC, PDGFD, PDGFRA, PDGFRB, PDHA1, PDHB, PDHX, PDIA2, PDIA3, PDIA4, PDIA5, PDIA6, PDIK1L,
PDK1, PDK2, PDK3, PDK4, PDLIM1, PDLIM2, PDLIM3, PDLIM5, PDLIM7, PDP1, PDP2, PDPR, PDRG1, PDS5A, PDS5B, PDSS1, PDSS2, PDX1, PDXDC1, PDXK, PDXP, PDZD11, PDZD2, PDZD4, PDZD7,
PDZD8, PDZD9, PDZK1, PDZK1IP1, PEA15, PEAK1, PEAR1, PEBP1, PECAM1, PECR, PEDS1, PEDS1-UBE2V1, PEF1, PEG10, PELI1, PELI2, PELI3, PELO, PELP1, PEMT, PEPD, PER1, PER2, PER3, PERM1,
PERP, PES1, PET100, PET117, PEX1, PEX10, PEX11A, PEX11B, PEX11G, PEX12, PEX13, PEX14, PEX16, PEX19, PEX2, PEX26, PEX3, PEX39, PEX5, PEX5L, PEX6, PEX7, PFAS, PFDN1, PFDN2,
PFDN4, PFDN5, PFDN6, PFKFB1, PFKFB2, PFKFB3, PFKFB4, PFKL, PFKM, PFKP, PFN1, PFN2, PFN4, PGAM1, PGAM5, PGAP1, PGAP2, PGAP3, PGAP4, PGAP6, PGBD1, PGBD2, PGBD3, PGBD4, PGBD5,
PGC, PGCKA1, PGD, PGF, PGGHG, PGGT1B, PGK1, PGLS, PGLYRP1, PGLYRP2, PGM1, PGM2, PGM2L1, PGM3, PGM5, PGP, PGR, PGRMC1, PGRMC2, PGS1, PHACTR2, PHACTR3, PHACTR4, PHAF1, PHAX,
PHB1, PHB2, PHC1, PHC2, PHC3, PHETA1, PHF1, PHF10, PHF11, PHF12, PHF13, PHF14, PHF19, PHF2, PHF20, PHF20L1, PHF21A, PHF21B, PHF23, PHF3, PHF5A, PHF6, PHF7, PHF8, PHGDH,
PHIP, PHKA1, PHKA2, PHKB, PHKG1, PHKG2, PHLDA1, PHLDA2, PHLDA3, PHLDB1, PHLDB2, PHLDB3, PHLPP2, PHOSPHO1, PHOSPHO2, PHOX2A, PHPT1, PHRF1, PHTF1, PHTF2, PHYH, PHYHIP, PHYHIPL, PHYKPL, PI16,
PI3, PI4K2A, PI4KA, PI4KB, PIANP, PIAS1, PIAS2, PIAS3, PIAS4, PIBF1, PICALM, PICK1, PID1, PIDD1, PIERCE1, PIERCE2, PIEZO1, PIEZO2, PIF1, PIGA, PIGB, PIGBOS1, PIGC, PIGF, PIGG,
PIGH, PIGK, PIGL, PIGM, PIGN, PIGO, PIGP, PIGQ, PIGS, PIGT, PIGU, PIGV, PIGW, PIGX, PIGZ, PIH1D1, PIH1D2, PIK3AP1, PIK3C2A, PIK3C2B, PIK3C2G, PIK3C3, PIK3CA, PIK3CB, PIK3CD,
PIK3IP1, PIK3R1, PIK3R2, PIK3R3, PIK3R4, PIK3R5, PIKFYVE, PIM1, PIM3, PIMREG, PIN4, PINK1, PINX1, PIP4K2A, PIP4K2B, PIP4K2C, PIP4P1, PIP4P2, PIP5K1A, PIP5K1B, PIP5K1C, PIP5KL1, PIPOX, PIR, PISD,
PITHD1, PITPNA, PITPNB, PITPNC1, PITPNM1, PITPNM2, PITPNM3, PITRM1, PITX1, PITX2, PITX3, PIWIL2, PIWIL4, PJA1, PJA2, PJVK, PKD1, PKD1L2, PKD2, PKD2L2, PKDCC, PKHD1L1, PKIB, PKIG, PKLR,
PKM, PKMYT1, PKN1, PKN2, PKN3, PKNOX1, PKNOX2, PKP2, PKP3, PKP4, PLA1A, PLA2G12A, PLA2G15, PLA2G2C, PLA2G4B, PLA2G4C, PLA2G4D, PLA2G4E, PLA2G4F, PLA2G6, PLA2G7, PLAA, PLAAT1, PLAAT3, PLAAT4,
PLAAT5, PLAC1, PLAC8, PLAC9, PLAG1, PLAGL1, PLAGL2, PLAT, PLAU, PLAUR, PLBD1, PLBD2, PLCB1, PLCB3, PLCB4, PLCD1, PLCD3, PLCD4, PLCG1, PLCG2, PLCH1, PLCH2, PLCL1, PLCL2, PLCXD1,
PLCXD2, PLD1, PLD2, PLD3, PLD5, PLD6, PLEC, PLEK2, PLEKHA1, PLEKHA2, PLEKHA3, PLEKHA4, PLEKHA5, PLEKHA6, PLEKHA7, PLEKHA8, PLEKHB1, PLEKHB2, PLEKHD1, PLEKHF1, PLEKHF2, PLEKHG1, PLEKHG2, PLEKHG3, PLEKHG4,
PLEKHG4B, PLEKHG5, PLEKHG6, PLEKHH1, PLEKHH2, PLEKHH3, PLEKHJ1, PLEKHM1, PLEKHM2, PLEKHM3, PLEKHN1, PLEKHO1, PLEKHO2, PLG, PLGRKT, PLIN2, PLIN3, PLIN4, PLK1, PLK2, PLK3, PLK4, PLK5, PLLP, PLOD1,
PLOD2, PLOD3, PLP1, PLP2, PLPBP, PLPP1, PLPP3, PLPP5, PLPP6, PLPP7, PLPPR1, PLPPR5, PLRG1, PLS1, PLS3, PLSCR1, PLSCR2, PLSCR3, PLSCR4, PLSCR5, PLXDC1, PLXDC2, PLXNA2, PLXNA3, PLXNA4,
PLXNB1, PLXNB2, PLXNB3, PLXNC1, PLXND1, PM20D2, PMAIP1, PMEL, PMEPA1, PMF1, PMFBP1, PML, PMM1, PMM2, PMP22, PMPCA, PMPCB, PMS1, PMS2, PMVK, PNCK, PNISR, PNKD, PNKP, PNLIP,
PNLIPRP1, PNLIPRP2, PNLIPRP3, PNMA1, PNMA2, PNMA3, PNMA6E, PNMA6F, PNMA8A, PNMT, PNN, PNO1, PNP, PNPLA1, PNPLA2, PNPLA3, PNPLA4, PNPLA6, PNPLA7, PNPLA8, PNPT1, PNRC1, PNRC2, POC1A, POC1B,
POC1B-GALNT4, POC5, PODNL1, PODXL, PODXL2, POFUT1, POFUT2, POFUT3, POFUT4, POGK, POGLUT1, POGLUT2, POGLUT3, POGZ, POLA1, POLA2, POLB, POLD1, POLD2, POLD3, POLD4, POLDIP2, POLDIP3, POLE, POLE2,
POLE3, POLE4, POLG, POLG2, POLH, POLI, POLK, POLL, POLM, POLN, POLQ, POLR1A, POLR1B, POLR1C, POLR1D, POLR1F, POLR1G, POLR1H, POLR2A, POLR2B, POLR2C, POLR2D, POLR2E, POLR2F, POLR2G,
POLR2H, POLR2I, POLR2J, POLR2J3, POLR2K, POLR2L, POLR2M, POLR3A, POLR3B, POLR3C, POLR3D, POLR3E, POLR3F, POLR3G, POLR3GL, POLR3H, POLRMT, POM121, POM121C, POM121L2, POMGNT1, POMGNT2, POMK, POMP, POMT1,
POMT2, POMZP3, PON1, PON2, PON3, POP1, POP4, POP5, POP7, POPDC1, POPDC3, POR, PORCN, POSTN, POT1, POTEF, POU2AF1, POU2F1, POU2F2, POU2F3, POU3F1, POU4F1, POU6F1, POU6F2, PPA1,
PPA2, PPAN, PPARA, PPARD, PPARG, PPARGC1A, PPARGC1B, PPAT, PPCDC, PPCS, PPDPF, PPEF1, PPFIA1, PPFIA3, PPFIA4, PPFIBP1, PPFIBP2, PPHLN1, PPIA, PPIB, PPIC, PPID, PPIE, PPIF, PPIH,
PPIL1, PPIL2, PPIL3, PPIL4, PPIL6, PPIP5K2, PPL, PPM1A, PPM1B, PPM1D, PPM1E, PPM1F, PPM1G, PPM1H, PPM1J, PPM1K, PPM1L, PPM1M, PPM1N, PPME1, PPOX, PPP1CA, PPP1CB, PPP1CC, PPP1R10,
PPP1R11, PPP1R12A, PPP1R12B, PPP1R12C, PPP1R13B, PPP1R13L, PPP1R14B, PPP1R14C, PPP1R15A, PPP1R15B, PPP1R16A, PPP1R18, PPP1R1A, PPP1R1B, PPP1R1C, PPP1R2, PPP1R21, PPP1R26, PPP1R35, PPP1R36, PPP1R37, PPP1R3B, PPP1R3C, PPP1R3D, PPP1R3E,
PPP1R3F, PPP1R3G, PPP1R42, PPP1R7, PPP1R8, PPP1R9A, PPP1R9B, PPP2CA, PPP2CB, PPP2R1A, PPP2R1B, PPP2R2A, PPP2R2D, PPP2R3A, PPP2R3B, PPP2R3C, PPP2R5A, PPP2R5B, PPP2R5C, PPP2R5D, PPP2R5E, PPP3CA, PPP3CB, PPP3CC, PPP3R1,
PPP4C, PPP4R1, PPP4R2, PPP4R3A, PPP4R3B, PPP4R4, PPP5C, PPP5D1P, PPP6C, PPP6R1, PPP6R2, PPP6R3, PPRC1, PPT1, PPT2, PPTC7, PPWD1, PRADC1, PRAG1, PRAME, PRAP1, PRC1, PRCC, PRCD, PRCP,
PRDM1, PRDM10, PRDM11, PRDM15, PRDM16, PRDM2, PRDM4, PRDM5, PRDM6, PRDM8, PRDM9, PRDX1, PRDX2, PRDX3, PRDX4, PRDX5, PRDX6, PREB, PRELID1, PRELID2, PRELID3A, PRELID3B, PREP, PREPL, PREX1,
PRG4, PRH1, PRICKLE1, PRICKLE3, PRICKLE4, PRIM1, PRIM2, PRIMA1, PRIMPOL, PRKAA1, PRKAA2, PRKAB1, PRKAB2, PRKACA, PRKACB, PRKAG1, PRKAG2, PRKAR1A, PRKAR1B, PRKAR2A, PRKAR2B, PRKCA, PRKCB, PRKCD, PRKCE,
PRKCG, PRKCH, PRKCI, PRKCQ, PRKCSH, PRKCZ, PRKD1, PRKD2, PRKD3, PRKDC, PRKN, PRKRA, PRKRIP1, PRLHR, PRLR, PRM3, PRMT1, PRMT2, PRMT2IP, PRMT3, PRMT5, PRMT6, PRMT7, PRMT9, PRND,
PRNP, PROC, PROCA1, PROCR, PRODH2, PROKR1, PROM2, PRORP, PROS1, PROSER1, PROSER2, PROSER3, PROX1, PROX2, PROZ, PRP4K, PRPF18, PRPF19, PRPF3, PRPF31, PRPF38A, PRPF38B, PRPF39, PRPF4, PRPF40A,
PRPF40B, PRPF6, PRPF8, PRPH, PRPS1, PRPSAP1, PRPSAP2, PRR11, PRR12, PRR13, PRR14, PRR14L, PRR15, PRR16, PRR23B, PRR29, PRR3, PRR4, PRR5, PRR5-ARHGAP8, PRR5L, PRR7, PRRC1, PRRC2A, PRRC2B,
PRRC2C, PRRG1, PRRG2, PRRG4, PRRT1, PRRT1B, PRRT2, PRRT3, PRRT4, PRRX1, PRRX2, PRSS12, PRSS16, PRSS22, PRSS23, PRSS27, PRSS35, PRSS36, PRSS37, PRSS41, PRSS45P, PRSS48, PRSS50, PRSS56, PRSS8,
PRTG, PRTN3, PRUNE1, PRUNE2, PRXL2A, PRXL2B, PRXL2C, PSAP, PSAT1, PSCA, PSD, PSD2, PSD3, PSD4, PSEN1, PSEN2, PSENEN, PSG4, PSG5, PSG6, PSG8, PSG9, PSIP1, PSKH1, PSKH2,
PSMA1, PSMA2, PSMA3, PSMA4, PSMA5, PSMA6, PSMA7, PSMB1, PSMB10, PSMB2, PSMB3, PSMB4, PSMB5, PSMB6, PSMB7, PSMB8, PSMB9, PSMC1, PSMC2, PSMC3, PSMC3IP, PSMC4, PSMC5, PSMC6, PSMD1,
PSMD11, PSMD12, PSMD13, PSMD14, PSMD2, PSMD3, PSMD4, PSMD5, PSMD6, PSMD7, PSMD8, PSMD9, PSME1, PSME2, PSME3, PSME3IP1, PSME4, PSMF1, PSMG1, PSMG2, PSMG3, PSMG4, PSORS1C1, PSORS1C2, PSPC1,
PSPH, PSRC1, PSTK, PSTPIP1, PSTPIP2, PTAFR, PTAR1, PTBP1, PTBP2, PTBP3, PTCD1, PTCD3, PTCH1, PTCHD3, PTDSS1, PTDSS2, PTEN, PTGDR2, PTGDS, PTGER1, PTGER4, PTGES2, PTGES3, PTGES3L, PTGFR,
PTGFRN, PTGIS, PTGR1, PTGR2, PTGR3, PTH1R, PTH2R, PTHLH, PTK2, PTK2B, PTK6, PTK7, PTMA, PTMS, PTOV1, PTP4A1, PTP4A2, PTP4A3, PTPA, PTPDC1, PTPMT1, PTPN1, PTPN11, PTPN12, PTPN14,
PTPN18, PTPN2, PTPN21, PTPN22, PTPN23, PTPN3, PTPN4, PTPN6, PTPN7, PTPN9, PTPRA, PTPRB, PTPRD, PTPRE, PTPRF, PTPRG, PTPRH, PTPRJ, PTPRK, PTPRM, PTPRN, PTPRN2, PTPRR, PTPRS, PTPRU,
PTRH1, PTRH2, PTRHD1, PTS, PTTG1IP, PTX3, PUDP, PUF60, PUM1, PUM2, PUM3, PURA, PURB, PURG, PUS1, PUS10, PUS3, PUS7, PUS7L, PUSL1, PVALB, PVALEF, PVR, PVRIG, PWP1,
PWP2, PWWP2A, PWWP2B, PWWP3A, PXDC1, PXK, PXMP2, PXMP4, PXN, PXT1, PXYLP1, PYCARD, PYCR1, PYCR2, PYCR3, PYGB, PYGL, PYGM, PYGO1, PYGO2, PYM1, PYROXD1, PYROXD2, PYURF, PYY,
QARS1, QDPR, QKI, QNG1, QPCT, QPCTL, QPRT, QRICH1, QRICH2, QRSL1, QSER1, QSOX1, QTGAL, QTMAN, QTRT1, QTRT2, R3HCC1, R3HDM1, R3HDM2, R3HDM4, R3HDML, RAB10, RAB11A, RAB11B, RAB11FIP1,
RAB11FIP2, RAB11FIP3, RAB11FIP4, RAB11FIP5, RAB12, RAB13, RAB14, RAB15, RAB17, RAB18, RAB19, RAB1A, RAB1B, RAB20, RAB21, RAB22A, RAB23, RAB24, RAB25, RAB26, RAB27A, RAB27B, RAB28, RAB29, RAB2A,
RAB2B, RAB30, RAB31, RAB32, RAB35, RAB37, RAB39A, RAB39B, RAB3A, RAB3B, RAB3C, RAB3D, RAB3GAP1, RAB3GAP2, RAB3IL1, RAB3IP, RAB40B, RAB40C, RAB42, RAB43, RAB4B, RAB5A, RAB5B, RAB5C, RAB5IF,
RAB6A, RAB6B, RAB7A, RAB7B, RAB8A, RAB8B, RAB9A, RABAC1, RABEP1, RABEP2, RABEPK, RABGAP1, RABGAP1L, RABGEF1, RABGGTA, RABGGTB, RABL2A, RABL2B, RABL3, RABL6, RAC1, RAC3, RACGAP1, RACK1, RAD1,
RAD17, RAD18, RAD21, RAD21L1, RAD23A, RAD23B, RAD50, RAD51, RAD51AP1, RAD51B, RAD51C, RAD51D, RAD52, RAD54B, RAD54L, RAD9A, RAD9B, RADIL, RAE1, RAET1E, RAF1, RAG1, RAG2, RAI1, RAI14,
RAI2, RALA, RALB, RALBP1, RALGAPA1, RALGAPA2, RALGAPB, RALGDS, RALGPS1, RALGPS2, RALY, RALYL, RAMAC, RAMP1, RAN, RANBP1, RANBP10, RANBP17, RANBP2, RANBP3, RANBP3L, RANBP6, RANBP9, RANGAP1, RANGRF,
RAP1A, RAP1B, RAP1GAP, RAP1GAP2, RAP1GDS1, RAP2A, RAP2B, RAP2C, RAPGEF1, RAPGEF2, RAPGEF3, RAPGEF4, RAPGEF5, RAPGEF6, RAPGEFL1, RAPH1, RAPSN, RARA, RARB, RARG, RARRES1, RARRES2, RARS1, RARS2, RASA1,
RASA2, RASA3, RASA4, RASAL1, RASAL2, RASAL3, RASD1, RASD2, RASGEF1A, RASGEF1B, RASGEF1C, RASGRF1, RASGRP1, RASGRP2, RASGRP3, RASIP1, RASL10A, RASL11A, RASSF1, RASSF2, RASSF3, RASSF4, RASSF5, RASSF6, RASSF7,
RASSF8, RASSF9, RAVER1, RAVER2, RB1, RB1CC1, RBAK, RBAK-RBAKDN, RBBP4, RBBP5, RBBP6, RBBP7, RBBP8, RBBP8NL, RBBP9, RBCK1, RBFA, RBFOX2, RBIS, RBKS, RBL1, RBL2, RBM12, RBM12B, RBM14,
RBM15, RBM15B, RBM17, RBM18, RBM19, RBM20, RBM22, RBM23, RBM24, RBM25, RBM26, RBM27, RBM28, RBM3, RBM33, RBM34, RBM38, RBM39, RBM4, RBM41, RBM42, RBM43, RBM44, RBM45, RBM47,
RBM48, RBM4B, RBM5, RBM6, RBM7, RBM8A, RBMS1, RBMS2, RBMS3, RBMX, RBMX2, RBMXL1, RBP1, RBP4, RBP5, RBPJ, RBPJL, RBPMS, RBSN, RC3H1, RC3H2, RCAN1, RCAN2, RCAN3, RCBTB1,
RCBTB2, RCC1, RCC1L, RCC2, RCCD1, RCE1, RCHY1, RCL1, RCN1, RCN2, RCN3, RCOR1, RCOR2, RCOR3, RCVRN, RD3L, RDH10, RDH11, RDH13, RDH14, RDH5, RDM1, RDX, REC8, RECK,
RECQL, RECQL4, RECQL5, REEP1, REEP2, REEP3, REEP5, REEP6, REG4, REL, RELA, RELB, RELCH, RELL1, RELL2, RELT, REP15, REPIN1, REPS1, REPS2, RER1, RERE, RERG, RERGL, RESF1,
RESP18, REST, RET, RETREG1, RETREG2, RETREG3, RETSAT, REV1, REV3L, REX1BD, REXO1, REXO2, REXO4, REXO5, RFC1, RFC2, RFC3, RFC4, RFC5, RFESD, RFFL, RFK, RFLNA, RFLNB, RFNG,
RFPL2, RFT1, RFTN1, RFX1, RFX2, RFX3, RFX4, RFX5, RFX6, RFX7, RFXANK, RFXAP, RGCC, RGL1, RGL2, RGMA, RGMB, RGN, RGP1, RGPD8, RGS1, RGS10, RGS11, RGS12, RGS14,
RGS19, RGS2, RGS20, RGS3, RGS4, RGS5, RGS6, RGS7, RGS9, RGS9BP, RHBDD1, RHBDD2, RHBDD3, RHBDF1, RHBDF2, RHBDL2, RHBG, RHCE, RHEB, RHEBL1, RHEX, RHNO1, RHOA, RHOB, RHOBTB1,
RHOBTB2, RHOBTB3, RHOC, RHOD, RHOF, RHOG, RHOJ, RHOQ, RHOT1, RHOT2, RHOU, RHOV, RHPN1, RHPN2, RIBC1, RIBC2, RIC1, RIC8A, RIC8B, RICTOR, RIDA, RIF1, RIGI, RIIAD1, RILP,
RILPL1, RILPL2, RIMKLA, RIMKLB, RIMOC1, RIMS1, RIMS2, RIMS3, RIMS4, RIN1, RIN2, RIN3, RING1, RINL, RINT1, RIOK1, RIOK2, RIOK3, RIOX1, RIOX2, RIPK1, RIPK2, RIPK4, RIPOR1, RIPOR2,
RIPOR3, RIT1, RITA1, RLF, RLIG1, RLIM, RLN1, RLN2, RMC1, RMDN1, RMDN2, RMDN3, RMI1, RMI2, RMND1, RMND5A, RMND5B, RMP64, RNASE11, RNASE2, RNASE4, RNASE7, RNASE8, RNASEH1, RNASEH2A,
RNASEH2B, RNASEH2C, RNASEK, RNASEK-C17orf49, RNASEL, RNASET2, RND1, RND2, RND3, RNF10, RNF103, RNF11, RNF111, RNF113A, RNF114, RNF115, RNF121, RNF122, RNF123, RNF125, RNF126, RNF128, RNF13, RNF130, RNF135,
RNF138, RNF139, RNF14, RNF141, RNF144A, RNF144B, RNF145, RNF146, RNF149, RNF150, RNF152, RNF157, RNF166, RNF168, RNF169, RNF17, RNF170, RNF181, RNF182, RNF185, RNF186, RNF187, RNF19A, RNF19B, RNF2,
RNF20, RNF207, RNF208, RNF212, RNF212B, RNF213, RNF214, RNF215, RNF216, RNF217, RNF220, RNF222, RNF223, RNF224, RNF225, RNF24, RNF25, RNF26, RNF31, RNF32, RNF34, RNF38, RNF39, RNF4, RNF40,
RNF41, RNF43, RNF44, RNF5, RNF6, RNF7, RNF8, RNFT1, RNFT2, RNGTT, RNH1, RNMT, RNPC3, RNPEP, RNPEPL1, RNPS1, RO60, ROBO1, ROBO3, ROBO4, ROCK1, ROCK2, ROGDI, ROM1, ROMO1,
ROPN1L, ROR1, ROR2, RORA, RORC, ROS1, RP1, RP9, RPA1, RPA2, RPA3, RPAIN, RPAP1, RPAP2, RPAP3, RPE, RPEL1, RPF2, RPGRIP1, RPGRIP1L, RPH3A, RPH3AL, RPIA, RPL10, RPL10A,
RPL11, RPL12, RPL13, RPL13A, RPL14, RPL15, RPL17, RPL17-C18orf32, RPL18, RPL18A, RPL19, RPL21, RPL22, RPL22L1, RPL23, RPL23A, RPL24, RPL26, RPL26L1, RPL27, RPL27A, RPL28, RPL29, RPL3, RPL30,
RPL31, RPL32, RPL34, RPL35, RPL35A, RPL36, RPL36A, RPL36A-HNRNPH2, RPL36AL, RPL37, RPL37A, RPL38, RPL39, RPL39L, RPL3L, RPL4, RPL41, RPL5, RPL6, RPL7, RPL7A, RPL7L1, RPL8, RPL9, RPLP0,
RPLP1, RPLP2, RPN1, RPN2, RPP14, RPP21, RPP25L, RPP30, RPP38, RPP40, RPRD1A, RPRD1B, RPRD2, RPRM, RPRML, RPS10, RPS10-NUDT3, RPS11, RPS12, RPS13, RPS14, RPS15, RPS15A, RPS16, RPS17,
RPS18, RPS19, RPS19BP1, RPS2, RPS20, RPS21, RPS23, RPS24, RPS25, RPS26, RPS27, RPS27A, RPS27L, RPS28, RPS29, RPS3, RPS3A, RPS4X, RPS4Y1, RPS5, RPS6, RPS6KA1, RPS6KA2, RPS6KA3, RPS6KA4,
RPS6KA5, RPS6KB1, RPS6KB2, RPS6KC1, RPS6KL1, RPS7, RPS8, RPS9, RPSA, RPTOR, RPUSD1, RPUSD2, RPUSD3, RPUSD4, RRAD, RRAGA, RRAGB, RRAGC, RRAGD, RRAS, RRAS2, RRBP1, RREB1, RRM1, RRM2,
RRM2B, RRN3, RRP1, RRP12, RRP15, RRP1B, RRP36, RRP7A, RRP8, RRP9, RRS1, RS1, RSAD1, RSAD2, RSBN1, RSBN1L, RSF1, RSKR, RSL1D1, RSL24D1, RSPH1, RSPH14, RSPH3, RSPH4A, RSPO1,
RSPO3, RSPO4, RSRC1, RSRC2, RSRP1, RSU1, RTBDN, RTCA, RTCB, RTEL1, RTEL1-TNFRSF6B, RTF1, RTF2, RTKN, RTKN2, RTL10, RTL6, RTL8A, RTL8C, RTL9, RTN1, RTN2, RTN3, RTN4, RTN4IP1,
RTN4R, RTN4RL1, RTN4RL2, RTP3, RTRAF, RTTN, RUBCN, RUBCNL, RUFY1, RUFY2, RUFY3, RUFY4, RUMY1, RUMY2, RUNDC1, RUNDC3A, RUNDC3B, RUNX1, RUNX1T1, RUNX2, RUNX3, RUSC1, RUSC2, RUSF1, RUVBL1,
RUVBL2, RWDD1, RWDD2A, RWDD2B, RWDD3, RXFP3, RXFP4, RXRA, RXRB, RXYLT1, RYBP, RYK, RYR2, RYR3, S100A1, S100A10, S100A11, S100A12, S100A13, S100A14, S100A16, S100A2, S100A3, S100A4, S100A6,
S100A8, S100A9, S100B, S100P, S100PBP, S1PR1, S1PR2, SAA1, SAA4, SAAL1, SAC3D1, SACK1A, SACK1B, SACK1D, SACK1E, SACK1G, SACK1H, SACM1L, SACS, SAE1, SAFB, SAFB2, SALL2, SAMD10, SAMD11,
SAMD13, SAMD14, SAMD15, SAMD3, SAMD4A, SAMD4B, SAMD5, SAMD8, SAMD9, SAMHD1, SAMM50, SAMTOR, SANBR, SAP130, SAP18, SAP25, SAP30, SAP30BP, SAP30L, SAPCD2, SAR1A, SAR1B, SARAF, SARDH, SARM1,
SARNP, SARS1, SARS2, SART1, SASH1, SASS6, SAT1, SAT2, SATB1, SATB2, SAV1, SAXO1, SAXO2, SAXO4, SAXO5, SAXO6, SAYSD1, SBDS, SBF1, SBF2, SBK1, SBK2, SBNO1, SBNO2, SBSPON,
SC5D, SCAF1, SCAF11, SCAF4, SCAF8, SCAI, SCAMP1, SCAMP2, SCAMP3, SCAMP4, SCAMP5, SCAND1, SCAND3, SCAP, SCAPER, SCARA3, SCARA5, SCARB1, SCARB2, SCARF2, SCCPDH, SCD, SCEL, SCFD1, SCG2,
SCG3, SCG5, SCGB1C2, SCGB2A1, SCGB2B2, SCGN, SCIN, SCLT1, SCLY, SCMH1, SCML1, SCML2, SCML4, SCN1A, SCN1B, SCN2A, SCN2B, SCN3A, SCN3B, SCN4A, SCN4B, SCN5A, SCN8A, SCN9A, SCNM1,
SCNN1A, SCNN1B, SCNN1D, SCNN1G, SCO1, SCO2, SCOC, SCP2, SCPEP1, SCRIB, SCRN1, SCRN2, SCRN3, SCRT1, SCT, SCUBE1, SCUBE2, SCUBE3, SCYL1, SCYL3, SDAD1, SDC1, SDC2, SDC3, SDC4,
SDCBP, SDCBP2, SDCCAG8, SDE2, SDF2, SDF2L1, SDF4, SDHA, SDHAF1, SDHAF2, SDHAF3, SDHAF4, SDHB, SDHC, SDHD, SDK1, SDK2, SDR16C5, SDR39U1, SDR42E1, SDS, SDSL, SEC11A, SEC11C, SEC13,
SEC14L1, SEC14L2, SEC14L4, SEC14L5, SEC14L6, SEC16A, SEC16B, SEC22A, SEC22B, SEC22C, SEC23A, SEC23B, SEC23IP, SEC24A, SEC24B, SEC24C, SEC24D, SEC31A, SEC31B, SEC61A1, SEC61A2, SEC61B, SEC61G, SEC62, SEC63,
SECISBP2, SECISBP2L, SECTM1, SEH1L, SEL1L, SEL1L2, SEL1L3, SELENOF, SELENOH, SELENOI, SELENOK, SELENOM, SELENON, SELENOO, SELENOP, SELENOS, SELENOT, SELENOW, SELL, SELPLG, SEM1, SEMA3A, SEMA3B, SEMA3C, SEMA3D,
SEMA3F, SEMA3G, SEMA4A, SEMA4B, SEMA4C, SEMA4D, SEMA4F, SEMA4G, SEMA5A, SEMA5B, SEMA6A, SEMA6C, SEMA6D, SEMA7A, SENP1, SENP2, SENP3, SENP5, SENP6, SENP7, SENP8, SEPHS1, SEPHS2, SEPSECS, SEPTIN1,
SEPTIN10, SEPTIN11, SEPTIN2, SEPTIN3, SEPTIN5, SEPTIN6, SEPTIN7, SEPTIN8, SEPTIN9, SERAC1, SERBP1, SERF2, SERGEF, SERHL2, SERINC1, SERINC2, SERINC3, SERINC4, SERINC5, SERP1, SERPINA1, SERPINA10, SERPINA11, SERPINA3, SERPINA4,
SERPINA5, SERPINA6, SERPINA7, SERPINB1, SERPINB5, SERPINB6, SERPINB7, SERPINB8, SERPINB9, SERPINE1, SERPINE2, SERPINF1, SERPINF2, SERPINH1, SERPINI1, SERTAD2, SERTAD3, SERTAD4, SERTM1, SESN1, SESN2, SESN3, SESTD1, SET, SETBP1,
SETD1A, SETD2, SETD3, SETD4, SETD5, SETD6, SETD7, SETD9, SETDB1, SETDB2, SETMAR, SETX, SEZ6, SEZ6L, SEZ6L2, SF1, SF3A1, SF3A2, SF3A3, SF3B1, SF3B2, SF3B3, SF3B4, SF3B5, SF3B6,
SFI1, SFMBT1, SFN, SFPQ, SFR1, SFRP1, SFRP4, SFRP5, SFSWAP, SFT2D1, SFT2D2, SFT2D3, SFTA2, SFTPD, SFXN1, SFXN3, SFXN4, SFXN5, SGCA, SGCB, SGCE, SGF29, SGIP1, SGK1, SGK2,
SGK3, SGMS1, SGMS2, SGO1, SGO2, SGPL1, SGPP1, SGPP2, SGSH, SGSM1, SGSM2, SGSM3, SGTA, SGTB, SH2B1, SH2B2, SH2B3, SH2D2A, SH2D3A, SH2D3C, SH2D4A, SH2D5, SH2D6, SH2D7, SH3BGR,
SH3BGRL, SH3BGRL2, SH3BGRL3, SH3BP1, SH3BP2, SH3BP4, SH3BP5, SH3BP5L, SH3D19, SH3GL1, SH3GL2, SH3GL3, SH3GLB1, SH3GLB2, SH3KBP1, SH3PXD2A, SH3PXD2B, SH3RF1, SH3RF2, SH3RF3, SH3TC1, SH3TC2, SH3YL1, SHANK1, SHANK2,
SHARPIN, SHB, SHBG, SHC1, SHC2, SHC4, SHCBP1, SHE, SHF, SHFL, SHH, SHISA2, SHISA4, SHISA5, SHISA8, SHISA9, SHISAL1, SHISAL2B, SHKBP1, SHLD1, SHLD2, SHLD3, SHMT1, SHMT2, SHOC1,
SHOC2, SHOX2, SHPK, SHPRH, SHQ1, SHROOM1, SHROOM2, SHROOM3, SHTN1, SIAE, SIAH1, SIAH2, SIDT2, SIGIRR, SIGMAR1, SIK2, SIK3, SIKE1, SIL1, SIM1, SIM2, SIMC1, SIN3A, SIN3B, SINHCAF,
SIPA1, SIPA1L1, SIPA1L2, SIPA1L3, SIRAL1, SIRAL2, SIRPA, SIRPG, SIRT1, SIRT2, SIRT3, SIRT4, SIRT5, SIRT6, SIRT7, SIVA1, SIX1, SIX2, SIX4, SIX5, SKA1, SKA2, SKA3, SKAP2, SKI,
SKIC2, SKIC8, SKIDA1, SKIL, SKP1, SKP2, SLAIN1, SLAIN2, SLBP, SLC10A3, SLC10A4, SLC10A7, SLC11A1, SLC11A2, SLC12A1, SLC12A2, SLC12A4, SLC12A5, SLC12A6, SLC12A7, SLC12A8, SLC12A9, SLC13A3, SLC13A4, SLC13A5
